positive regulation of peptide secretion
Rattus norvegicus, Gene Ontology annotations

Any process that activates or increases the frequency, rate, or extent of peptide secretion.

Identifier: GO:0002793
Synonyms: up regulation of peptide secretion; up-regulation of peptide secretion; upregulation of peptide secretion
Parent terms: is a regulation of peptide secretion; is a positive regulation of secretion
Regulates: positively regulates peptide secretion
Child terms with annotated genes: positive regulation of peptide hormone secretion (155)
Aspect: biological process
Evidence codes: IDA direct assay; IMP mutant phenotype; ISO sequence orthology

Genes annotated directly (5):
- Npy2r (neuropeptide Y receptor Y2): involved in, IDA PMID:17143304
- S100a9 (S100 calcium binding protein A9): acts upstream of or within, ISO
- Ncoa6 (nuclear receptor coactivator 6): involved in, IMP PMID:16738321
- Adora1 (adenosine A1 receptor): involved in, IMP PMID:16286581
- S100a8 (S100 calcium binding protein A8): acts upstream of or within, ISO

Further genes annotated to more specific terms (154):
Ucn, Camk2n1, Trpa1, Camp, Atg7, Gnas, Osbp, Neurod1, C2cd2l, Sybu, Nlgn2, Ppard, Dynll1, Irs2, Acsl4, Cacna1d, Slc30a8, Tcf7l2, Cacna1c, Ghrhr, Baiap3, Nmu, Psmd9, Pfkm, Pla2g6,
Hif1a, Glrx, Gipr, Sct, Ucn3, Selenot, Gck, Tardbp, Glul, Fgb, Slc2a2, Crhr2, Aacs, Mcu, Trpm2, Pdx1, Rbp4, Drd2, Irs1, Cacng4, Hcfc1, Ptbp1, Oxct1, Nnat, Gja1,
Doc2b, Arrb1, Oga, Agt, Cacna2d1, Isl1, Crhr1, Snap25, Slc25a12, Gpr39, Sstr5, Kiss1, Hnf1a, Cacna1e, Ffar1, Abcc8, Prkd1, Sirt3, Fgg, C1qtnf12, Serp1, Cd38, Gabbr1, Mpc2, Trpm5,
Prkce, Npy, Mrgpre, Bad, Nr1h4, Rph3al, Cckar, Tnfsf11, Sirt1, Gpr27, Ptger3, Myh9, Grp, Gper1, Rac1, Jak2, Hfe, Ildr1, Crh, Fga, Spink1, Gal, Lepr, Mlxipl, Trpm4,
Pck2, Nadk, Ecrg4, RT1-Db1, Arhgef7, Blk, Stx4, Nkx6-1, Cartpt, Adcyap1, Efna5, Lif, Rasl10b, Rfx6, Itsn1, Cckbr, Aimp1, Myrip, Fto, Trh, Aldoa, Pfkfb1, Ghrl, Mir7b, Cask,
Ffar4, Vsnl1, Sirt6, Ppp3cb, Lrrc8a, Sox4, Ghrh, Adcy8, Abcg1, Gpld1, Nr0b2, Casr, Ptger4, Egfr, Capn10, Rab8b, Gpr68, Prkn, Pex5l, Kif5b, Gip, Gprc6a, Tm7sf3, Glud1, Lrp1,
Gcg, Tfr2, Abat, Glp1r
